Organism: Mus musculus
Source: Mouse Genome Informatics, Mammalian Phenotype annotations of single-gene genotypes

Genes whose perturbation gives this phenotype (12):
- Il33 (interleukin 33): Il33<tm1(KOMP)Vlcg>/Il33<tm1(KOMP)Vlcg> PMID:28675392
- Sorl1 (sortilin-related receptor, LDLR class A repeats-containing): Sorl1<tm1Tew>/Sorl1<tm1Tew> PMID:22986780
- Stub1 (STIP1 homology and U-Box containing protein 1): Stub1<tm1Atak>/Stub1<tm1Atak> PMID:16111477
- Lrrk2 (leucine-rich repeat kinase 2): Lrrk2<tm1.1Hlme>/Lrrk2<tm1.1Hlme> PMID:25836420; Lrrk2<tm1.1Hlme>/Lrrk2<+> PMID:25836420
- Adnp (activity-dependent neuroprotective protein): Adnp<em1Goz>/Adnp<+> PMID:34865853
- Khdrbs2 (KH domain containing, RNA binding, signal transduction associated 2): Khdrbs2<Tg(LRRK2*R1441G)135Cjli>/Khdrbs2<+> PMID:19503083
- Klc1 (kinesin light chain 1): Klc1<tm1Gsn>/Klc1<tm1Gsn> PMID:19420244
- Prkn (parkin RBR E3 ubiquitin protein ligase): Prkn<tm1Roo>/Prkn<tm1Roo> PMID:17623040
- Cav1 (caveolin 1, caveolae protein): Cav1<tm1Mls>/Cav1<tm1Mls> PMID:21203469
- Hspa4 (heat shock protein family A (Hsp70) member 4): Hspa4<tm1.1Miv>/Hspa4<tm1.1Miv> PMID:20679486
- Psen1 (presenilin 1): Psen1<tm1Tak>/Psen1<+> PMID:16377636
- Grn (granulin): Grn<tm1.1Hiok>/Grn<+> PMID:29382817

Further genes annotated to more specific terms (2):
- Arcn1 (archain 1)
- Immt (inner membrane protein, mitochondrial)

Phenotype: tau protein deposits
formation of self-assembled aggregates of paired helical filaments and straight filaments due to hyperphosphorylation of the tau protein; often seen in neuronal tissues of individuals with neurodegenerative disorders
Identifier: MP:0004250
Parent terms: is a nervous system inclusion bodies; is a brain lesion
Child terms with annotated genes: neurofibrillary tangles (4)
